# TG(20:0/22:5(4Z,7Z,10Z,13Z,16Z)/20:4(8Z,11Z,14Z,17Z))

Organism: Homo sapiens
Source: Harmonizome dataset HMDB Metabolites of Enzymes
Set type: metabolite
Association: protein-metabolite associations by manual literature curation
Measurement: association by literature curation

Genes (34):
APOA1 APOA4 APOA5 APOB APOC3 APOE CD36 CEL CES1 CETP CPT1A CPT1B CPT2 DGAT1 DGAT2 LIPA LIPC LIPE LIPF LIPG LPL MGLL MOGAT1 MOGAT2 MOGAT3
MTTP P4HB PLB1 PNLIP PNLIPRP1 PNLIPRP2 PNPLA3 PNPLA4 SLC27A1

Link: http://www.hmdb.ca/metabolites/HMDB46070
